Organism: Homo sapiens
Source: Enrichr library Virus-Host PPI P-HIPSTer 2020
Set type: human proteins that interact, or are predicted to interact, with a virus or viral protein
Resource: http://phipster.org/

Genes (29):
APP, ATM, ELAVL1, ESR1, FN1, GRB2, NPM1, RAD23B, SFN, SIRT1, SRC, STAT1, STAT3, SUMO1, TAP2, TARS1, TERF1, TERF2, TK1, TRIM28, UBC, VCAM1, VCP, YWHAB, YWHAE,
YWHAG, YWHAH, YWHAQ, YWHAZ

Gene set: Human papillomavirus type 166 E1 (gene: E1)
